Organism: Homo sapiens
Source: Enrichr library Jensen COMPARTMENTS
Set type: proteins located in a subcellular compartment
Resource: http://compartments.jensenlab.org/

Genes (13):
- AFP (alpha fetoprotein)
- ASZ1 (ankyrin repeat, SAM and basic leucine zipper domain containing 1)
- CDC16 (cell division cycle 16)
- H1-0 (H1.0 linker histone)
- H1-7 (H1.7 linker histone)
- ISG15 (ISG15 ubiquitin like modifier)
- MRS2 (magnesium transporter MRS2)
- MYC (MYC proto-oncogene, bHLH transcription factor)
- P4HTM (prolyl 4-hydroxylase, transmembrane)
- PPM1F (protein phosphatase, Mg2+/Mn2+ dependent 1F)
- PRDM10 (PR/SET domain 10)
- PSEN1 (presenilin 1)
- REN (renin)

Gene set: Polar nucleus
